diffuse large B-cell lymphoma
Homo sapiens, DISEASES (Jensen lab), experiments channel; confidence from 1 to 5

A large B-cell lymphoma that is consisting of medium-sized to large B cells with a diffuse growth pattern.

Identifier: DOID:0050745
Synonyms: diffuse histiocytic lymphoma; diffuse histiocytic lymphomas; diffuse large cell lymphoma; diffuse large-cell lymphomas; diffuse large lymphoid lymphoma; DLBCL
Parent terms: is a large B-cell lymphoma

Genes annotated directly: confidence 1, TIGA (34):
- ADM2 (adrenomedullin 2)
- ARSA (arylsulfatase A)
- CD40 (CD40 molecule)
- CHKB (choline kinase beta)
- CIMAP1B (ciliary microtubule associated protein 1B)
- CPT1B (carnitine palmitoyltransferase 1B)
- EXOC2 (exocyst complex component 2)
- EXOC6 (exocyst complex component 6)
- HES5 (hes family bHLH transcription factor 5)
- HHEX (hematopoietically expressed homeobox)
- HLA-B (major histocompatibility complex, class I, B)
- HLA-C (major histocompatibility complex, class I, C)
- IRF4 (interferon regulatory factor 4)
- ITSN2 (intersectin 2)
- KALRN (kalirin RhoGEF kinase)
- KIF11 (kinesin family member 11)
- KLHDC7B (kelch domain containing 7B)
- LMF2 (lipase maturation factor 2)
- MAPK8IP2 (mitogen-activated protein kinase 8 interacting protein 2)
- MIOX (myo-inositol oxygenase)
- MMEL1 (membrane metalloendopeptidase like 1)
- MMP9 (matrix metallopeptidase 9)
- NCAPH2 (non-SMC condensin II complex subunit H2)
- NCOA1 (nuclear receptor coactivator 1)
- NCOA5 (nuclear receptor coactivator 5)
- PANK4 (pantothenate kinase 4 (inactive))
- PPP6R2 (protein phosphatase 6 regulatory subunit 2)
- PRXL2B (peroxiredoxin like 2B)
- SBF1 (SET binding factor 1)
- SLC12A5 (solute carrier family 12 member 5)
- SYCE3 (synaptonemal complex central element protein 3)
- TNFRSF14 (TNF receptor superfamily member 14)
- TTC34 (tetratricopeptide repeat domain 34)
- TYMP (thymidine phosphorylase)
